# PMC10243915-uxad037 Suppl Supplementary Table s1a.pdf-364-ZNF775 ZNF775

Organism: Homo sapiens
Source: Enrichr library Rummagene transcription factors
Set type: gene sets mined from supplementary tables of open-access papers
Resource: https://rummagene.com/

Genes (25):
ADAM10, BCKDK, CACNA1G, CDH10, CYP4F3, EXOSC7, FAM222A, GSKIP, HSPA4L, IFT88, INSL3, IZUMO2, KCNE3, MINDY1, MT1X, MT2A, NIN, NOS2, POC1B, RYR2, SNAPC5, SPEM2, TMEM39A, TSTD2, VILL

Study: PMC10243915
